# Myosclerosis ORPHA:289380

Organism: Homo sapiens
Source: Enrichr library Orphanet Augmented 2021
Set type: genes associated with a disease
Resource: http://www.orphadata.org/

Genes (101):
ADAM33, ADAMTS1, ADAMTS12, ADAMTS2, ADAMTS5, ADAMTS7, ADAMTSL1, ADGRA2, AEBP1, ANGPTL2, BGN, C1QTNF5, C1R, CALD1, CCN4, CD248, CDH11, COL13A1, COL14A1, COL18A1, COL1A1, COL1A2, COL3A1, COL4A1, COL4A2,
COL5A1, COL5A2, COL5A3, COL6A1, COL6A2, COL6A3, CPZ, CSPG4, CXCL12, DACT1, DCHS1, DKK3, EDNRA, EFEMP2, EMILIN1, FAM20C, FBLN2, FBLN5, FBN1, FGFR1, FIBIN, FLNC, FN1, FNDC1, FSTL1,
GAS6, GFPT2, HTRA1, HTRA3, IGFBP5, ISLR, LAMA2, LAMB2, LDB2, LMOD1, LOXL1, LOXL2, LRP1, LRRC15, LTBP2, LUM, MEDAG, MFAP4, MFGE8, MMP2, MRC2, MRGPRF, MXRA5, MXRA8, MYL9,
NID1, NID2, OLFML2B, OLFML3, P3H3, PCDH18, PCOLCE, PDGFRA, PDGFRB, PDZRN3, PODN, POSTN, PRRX1, RCN3, SCARF2, SOD3, SORBS3, SPARC, SRPX, SSC5D, SYDE1, TAGLN, THBS2, THY1, TIMP2,
TPM2
